# positive regulation of receptor internalization (GO:0002092)

Organism: Mus musculus
Source: miEAA, GO Annotations indirect mature

microRNAs (70):
mmu-miR-106a-5p mmu-miR-1199-5p mmu-miR-122-5p mmu-miR-124-3p mmu-miR-1247-5p mmu-miR-126a-3p mmu-miR-126a-5p mmu-miR-136-5p mmu-miR-146a-5p mmu-miR-149-5p mmu-miR-150-5p mmu-miR-15a-5p mmu-miR-16-5p mmu-miR-17-3p mmu-miR-17-5p mmu-miR-181a-5p mmu-miR-1903 mmu-miR-20a-5p mmu-miR-20b-5p mmu-miR-27a-3p mmu-miR-297a-5p mmu-miR-297b-3p mmu-miR-29b-3p mmu-miR-3074-2-3p mmu-miR-30a-5p
mmu-miR-30b-5p mmu-miR-30c-5p mmu-miR-30d-5p mmu-miR-30e-5p mmu-miR-324-3p mmu-miR-329-3p mmu-miR-335-3p mmu-miR-340-5p mmu-miR-34b-5p mmu-miR-362-3p mmu-miR-377-3p mmu-miR-381-3p mmu-miR-384-5p mmu-miR-425-5p mmu-miR-466a-3p mmu-miR-466d-3p mmu-miR-466d-5p mmu-miR-466e-3p mmu-miR-466f-3p mmu-miR-466i-3p mmu-miR-466i-5p mmu-miR-466k mmu-miR-466l-5p mmu-miR-466m-3p mmu-miR-466n-3p
mmu-miR-466o-3p mmu-miR-467g mmu-miR-490-3p mmu-miR-499-5p mmu-miR-5113 mmu-miR-5114 mmu-miR-5119 mmu-miR-539-3p mmu-miR-541-5p mmu-miR-574-5p mmu-miR-669m-3p mmu-miR-694 mmu-miR-712-5p mmu-miR-758-3p mmu-miR-7b-5p mmu-miR-875-3p mmu-miR-875-5p mmu-miR-881-3p mmu-miR-93-5p mmu-miR-96-3p
